GO term: positive regulation of platelet aggregation
Species: Gallus gallus
Database: Gene Ontology annotations
Description: Any process that activates or increases the frequency, rate or extent of platelet aggregation. Platelet aggregation is the adhesion of one platelet to one or more other platelets via adhesion molecules.
Identifier: GO:1901731
Synonyms: positive regulation of blood platelet aggregation; up regulation of blood platelet aggregation; up regulation of platelet aggregation; up-regulation of blood platelet aggregation; up-regulation of platelet aggregation; upregulation of blood platelet aggregation
Parent terms: is a positive regulation of homotypic cell-cell adhesion; is a regulation of platelet aggregation
Regulates: positively regulates platelet aggregation
Aspect: biological process
Evidence codes: IBA biological aspect of ancestor; IEA electronic annotation

Genes annotated directly (3):
- MMRN1 (multimerin 1): involved in, IEA
- PDPN (podoplanin): involved in, IBA
- EMILIN2 (elastin microfibril interfacer 2): involved in, IBA; IEA
